# ONS-76

Organism: Homo sapiens
Source: Harmonizome dataset COSMIC Cell Line Gene CNV Profiles
Set type: cell line
Association: gene-cell line associations by copy number variation of gene across cell lines
Measurement: copy number variation by microarray

Low copy number (5):
UGT2B28, IFNW1, FFAR3, PSG4, LOC284344
